NEFM
Homo sapiens, Harmonizome dataset Pathway Commons Protein-Protein Interactions

neurofilament, medium polypeptide. Neurofilaments are type IV intermediate filament heteropolymers composed of light, medium, and heavy chains. Neurofilaments comprise the axoskeleton and functionally maintain neuronal caliber. They may also play a role in intracellular transport to axons and dendrites. This gene encodes the medium neurofilament protein. This protein is commonly used as a biomarker of neuronal damage. Alternative splicing results in multiple transcript variants encoding distinct isoforms. [provided by RefSeq, Oct 2008] (NCBI Entrez Gene Database, 4741)

Link: http://www.ncbi.nlm.nih.gov/gene/4741
Set type: interacting protein
Association: protein-protein associations from low-throughput or high-throughput protein-protein interaction data
Measurement: association by data aggregation

Genes (404):
ANXA2, TNPO1, MAPK1, CDK2, WDR41, GSTP1, NCOR1, FLNA, IER3IP1, DRC4, CEP290, PDCD6, XPOT, SNRPE, BPNT1, THOC2, PEA15, ABL1, TUBB, RAB3C, CAD, MKI67, DSP, HOXC9, DPYSL2,
SKA3, ENPP1, SYN2, BET1, FLNC, CUL2, SEC24B, APOE, RPRD1A, PCP4, TRIP11, PGD, PLEC, MYH9, SKP1, LDHB, MAZ, MZT2B, BACH1, GPC4, CAB39, COA5, UCHL1, ENO3, GEMIN2,
PEBP1, MICU2, DISC1, PRMT1, MICU1, NR4A2, DTD1, SMN2, TNRC6C, ACTR1A, MAPT, OSBPL8, CALB1, SIRT7, INA, VIM, RPS14, RPL11, PPP3R1, EXOC1, SEPTIN9, RBFOX2, TWNK, RPL35A, PSMB3,
MYO1C, ZNF768, DES, FYCO1, FH, MDH1, PFDN2, MSX1, EEF1A1, RAB14, YWHAB, NRF1, TMEM160, ZMAT5, ALB, HNRNPA1, VAMP2, RB1, RRBP1, ERC2, BCAS2, UBE2V1, RAD54L2, SNAP29, SSBP1,
PDCD7, MRPL38, PSMA4, TOPBP1, TMLHE, LENG1, CCDC59, HSPA9, SSRP1, TUBB3, QDPR, YIPF1, NIPSNAP2, CHAF1A, THBS1, LSM2, MAPRE1, RPS19BP1, GEMIN4, SQOR, TERF2, HRNR, SERPINH1, PGK1, TPI1,
SNRPA, CELF2, MYL12A, PSMB7, HMGB1, ITGA11, FLG2, DCD, SERPINE1, VAT1, JUN, YBX1, LOX, ASF1A, GTSE1, PLS3, GUK1, HIRIP3, SRI, TUBB2A, CDC23, MRPL16, MED8, UBE3B, HLA-H,
TUBA4B, PSMA5, DNM1, RPS28, PRPF31, POLR2A, EMD, PSMB5, PSMB1, GTF3C3, SH3BGRL2, RAN, UPF2, CTPS1, PSMB2, HIKESHI, GNL3L, H1-3, TP53, FIP1L1, RPS7, PRPF19, RAB8B, RAB10, RPS11,
SMARCA5, DYNLL1, TXN, RNH1, FIS1, ANKAR, LSM14A, TUBA4A, YKT6, TRIM21, GDI1, CLASP1, PRKDC, CEP78, FLYWCH1, RPL30, PRC1, ECH1, CKM, ANAPC10, RPS4X, RNPC3, HOXC8, MSR1, CPSF6,
MINK1, CRNN, FSCN1, MAP1B, PCP4L1, TRMT61B, ATP6V1G2, TUBA1B, MSANTD4, NUP188, RER1, SARS2, SACK1D, LPCAT2, TNPO2, KLF16, DNAJA2, RAE1, SART3, SMARCB1, FBXO2, HSPA8, HEY1, CDIPT, SNX3,
DIP2B, BCL7C, HADHA, HMMR, NBR1, NIPSNAP1, CSE1L, NSUN4, KRT73, TIMM44, RBM39, PSMA2, CKMT1A, HSP90AA1, ETS1, GATAD2A, GFAP, AP3B1, DSG1, PSMB6, ALDOA, MRPS9, TCEAL2, SRP19, EPPK1,
SLC5A3, TNIK, RAC3, PRKCI, RAB23, ASPH, ATP5F1A, RCN2, TMX1, TUBA1A, CDK5, HNRNPF, LTN1, TUBB8, IPO5, RAB35, CRISPLD2, MAG, DNAJC9, MYL6, SLC25A3, NACA, GSTM1, CKB, IGHG1,
UBC, SF3B5, STK3, YME1L1, PTPN11, BOLA2, DNAJA1, RPS10, IQCB1, HADHB, TMED10, CNTNAP2, PSMA6, ABHD10, CTNND1, OXCT1, ARCN1, HOXB9, XPO1, PAFAH1B1, MED30, PRKN, MARCKS, PRDX1, ESS2,
SMAD2, MAP7D2, IQGAP3, HACD3, TFCP2, BLOC1S5, ASH2L, CHEK1, NDUFS2, SNRNP35, CDC45, CEP55, EMILIN3, C1orf35, FOS, RCBTB1, ACTB, ARL1, TMPO, UPF1, MDM2, HSPA5, CFL1, FAR1, SQSTM1,
PSMA1, PGAM1, STXBP1, MYH10, COX11, NAP1L1, KRT4, CALM1, HSPA6, DYNLL2, GAPDH, ATP1A1, SEC16A, CALU, EXOC4, PARS2, GNAI1, COX5B, GRB10, ARL8B, SVOPL, TAF15, HBA2, TIA1, NDUFA5,
NUDT3, LLGL1, EIF5A, MARK2, RPS27, CLPB, GCN1, TUBB6, NUP155, EPDR1, GTF3C1, PTBP3, SGPL1, ANGPT2, GDI2, RAB1A, CDC42, CPLX1, RABAC1, HSPB1, SPATA24, CDC37, DDAH1, HOXA9, PPIL1,
ANXA1, GIPC1, SAV1, TARDBP, KEAP1, RPL38, LAGE3, CNOT12, WDR48, ALYREF, NEFH, STK4, XPO5, HNRNPA2B1, DAZAP1, TUBA1C, CAMSAP3, CALCOCO2, TRIM33, PSMA7, LDHAL6A, GLG1, TF, NUP50, TUBB4B,
TWF2, UBE2K, COL1A1, PSMA3
